Organism: Bos taurus
Source: Gene Ontology annotations
Aspect: biological process
Evidence codes: IEA electronic annotation

Genes annotated directly (2):
- GDA: involved in, IEA
- URAD (ureidoimidazoline (2-oxo-4-hydroxy-4-carboxy-5-) decarboxylase): involved in, IEA

GO term: guanine catabolic process
The chemical reactions and pathways resulting in the breakdown of guanine, 2-amino-6-hydroxypurine, a purine that is one of the five main bases found in nucleic acids and a component of a number of phosphorylated guanosine derivatives whose metabolic or regulatory functions are important.
Identifier: GO:0006147
Synonyms: guanine breakdown; guanine catabolism; guanine degradation
Parent terms: is a purine nucleobase catabolic process; is a guanine metabolic process
